Gene set: Oculopalatoskeletal syndrome
Species: Homo sapiens
Database: Harmonizome dataset CTD Gene-Disease Associations
Description: A syndrome characterized by blepharophimosis, blepharoptosis, highly arched eyebrows hypertelorism, cleft lip and palate, postnatal growth deficiency, cognitive impairment, hearing loss and, in a smaller percentage of cases, craniosynostosis, radioulnar synostosis and genital and vesicorenal anomalies. It encompasses four disorders that were previously designated the Malpuech, Michels, Mingarelli and Carnevale syndromes. (Human Disease Ontology, DOID_0060225)
Link: http://ctdbase.org/detail.go?type=disease&acc=MESH:C537738
Set type: disease
Association: gene-disease associations by manual literature curation
Measurement: association by literature curation

Genes (2):
COLEC11, MASP1
